Organism: Homo sapiens
Source: miEAA, NPInter precursor

microRNAs (1):
- hsa-mir-421

microRNA set: NONHSAG045271
